Organism: Gallus gallus
Source: miRDB v6.0
Method: targets predicted by MirTarget, scored from 50 to 100; a score above 80 is most likely real

Predicted targets, score 80 to 90 (144):
FAM162B TFRC CA3 SERPINH1 BDH2 HIPK3 ABCC4 CPA6 SREK1 SUV39H2 WDR20 MAP3K4 ABCC9 SLC1A2 ARAP2 SLC13A4 HELLS BEND3 MOSPD1 SUMO1 STAG1 CDK8 ANKRD44 PRKCI TLCD4
AKAP6 TRH RNF152 RETREG1 CA5A ARPC5 SPIN1L COPS8 CCDC93 SLC35F5 CAPN6 CACNB2 GABPB1 TCF7L2 EXTL2 ZNF212 TASP1 FBXO4 FAM107B TSPAN13 CALHM4 ATRX TAOK3 OPN4-1 KHDRBS2
LOC420486 PCDH10 FAT1 LRRTM2 EPS8 RRP1B KCNB2 ULK2 KDELC2 GLS2 TM9SF3 USP3 CDK6 ACP2 SAMD8 TSLIG3B RBMS3 SERINC2 ADAMTS5 ZDHHC17 XPO4 EOGT NIPA1 COL4A3 WDCP
YTHDC1 DCDC2 KALRN NUDCD2 MCM4 PLCXD2 FSD1L IMPAD1 SLC2A13 TCF12 NHS KMT2C KCNK5 CSGALNACT2 PITPNM1 EIF1 BBS4 CKS2 DUSP6 CSMD3 ETFDH HOMER1 LRP1B AMMECR1L PPM1A
GBE1 GNA13 TMEM168 GPC5 KDM3A MAMDC2 TRAM2 VSTM2A PXDN RNF38 ESR2 WHSC1 PLA2G12B PLXDC2 DGKH AP1S2 ABHD2 ZNF652 HS3ST5 CLRN2 RC3H1 ATXN1L OGFRL1 ACTR3B CDK19
PRDM6 POLR2H SLC28A3 GPR27 ETF1 FEM1C CD36 UBXN7 TPGS2 RAVER2 SRGAP1 MAP3K7 BEND4 RIMKLB FABP9 MIER3 SCN2A DDX47 SSBP2

Predicted targets, score 90 to 100 (85):
- MACROH2A2 (macroH2A.2 histone)
- PLCXD3 (phosphatidylinositol specific phospholipase C X domain containing 3)
- GPR107 (G protein-coupled receptor 107)
- SEL1L (SEL1L ERAD E3 ligase adaptor subunit)
- TCFL5 (transcription factor like 5)
- MARCHF8 (membrane associated ring-CH-type finger 8)
- ADAM23 (ADAM metallopeptidase domain 23)
- DDX3X (DEAD-box helicase 3X)
- TRIM23 (tripartite motif containing 23)
- ATXN1 (ataxin 1)
- GALK2 (galactokinase 2)
- IDS (iduronate 2-sulfatase)
- LRP6 (LDL receptor related protein 6)
- CCSER1 (coiled-coil serine rich protein 1)
- GPR149 (G protein-coupled receptor 149)
- MAPRE1 (microtubule associated protein RP/EB family member 1)
- NSUN3 (NOP2/Sun RNA methyltransferase family member 3)
- FNBP1L (formin binding protein 1 like)
- SPATA18 (spermatogenesis associated 18)
- TASL (TLR adaptor interacting with endolysosomal SLC15A4)
- PLG (plasminogen)
- STX2 (syntaxin 2)
- TOLLIP (toll interacting protein)
- PTP4A2 (protein tyrosine phosphatase 4A2)
- PCNP (PEST proteolytic signal containing nuclear protein)
- POU2F1 (POU class 2 homeobox 1)
- WWTR1 (WW domain containing transcription regulator 1)
- CD109 (CD109 molecule)
- WWC2 (WW and C2 domain containing 2)
- NPTX2 (neuronal pentraxin 2)
- CAMSAP2 (calmodulin regulated spectrin associated protein family member 2)
- NDST3 (N-deacetylase and N-sulfotransferase 3)
- HCCS (holocytochrome c synthase)
- GNG5 (G protein subunit gamma 5)
- ADAM12 (ADAM metallopeptidase domain 12)
- FAM20C (FAM20C golgi associated secretory pathway kinase)
- QSOX2 (quiescin sulfhydryl oxidase 2)
- NECAP2 (NECAP endocytosis associated 2)
- PTPRT (protein tyrosine phosphatase, receptor type T)
- FUT9 (fucosyltransferase 9)
- MINDY3 (MINDY lysine 48 deubiquitinase 3)
- NTAN1 (N-terminal asparagine amidase)
- ZNF280D (zinc finger protein 280D)
- SLC16A7 (solute carrier family 16 member 7)
- GUCY1A2 (guanylate cyclase 1 soluble subunit alpha 2)
- HMGB2 (high mobility group box 2)
- E2F5 (E2F transcription factor 5)
- HELB (DNA helicase B)
- TNFRSF9 (TNF receptor superfamily member 9)
- ICK (intestinal cell kinase)
- ARID1B (AT-rich interaction domain 1B)
- GAD1 (glutamate decarboxylase 1)
- TOM1L1 (target of myb1 like 1 membrane trafficking protein)
- KBTBD8 (kelch repeat and BTB domain containing 8)
- PLA2G4A (phospholipase A2 group IVA)
- BPTF (bromodomain PHD finger transcription factor)
- C1QTNF6 (C1q and TNF related 6)
- TMEM200A (transmembrane protein 200A)
- SACK1B (scaffolding CK1 anchoring protein B)
- S1PR3 (sphingosine-1-phosphate receptor 3)
- EMILIN2 (elastin microfibril interfacer 2)
- XKR6 (XK related 6)
- SPEF2 (sperm flagellar 2)
- FAM167A (family with sequence similarity 167, member A)
- LANCL1 (LanC like 1)
- REV3L (REV3 like, DNA directed polymerase zeta catalytic subunit)
- PLCH2 (phospholipase C eta 2)
- RHEB (Ras homolog enriched in brain)
- KDELR2 (KDEL endoplasmic reticulum protein retention receptor 2)
- SAXO2 (stabilizer of axonemal microtubules 2)
- NEFL (neurofilament, light polypeptide)
- ATP6V1G1 (ATPase H+ transporting V1 subunit G1)
- NRP1 (neuropilin 1)
- UNC79 (unc-79 homolog (C. elegans))
- FAXC (failed axon connections homolog)
- PCDH9 (protocadherin 9)
- ROR1 (receptor tyrosine kinase like orphan receptor 1)
- NUP50 (nucleoporin 50)
- ST13 (ST13 Hsp70 interacting protein)
- ZBTB21 (zinc finger and BTB domain containing 21)
- EIF4E (eukaryotic translation initiation factor 4E)
- FAM210A (family with sequence similarity 210 member A)
- TOE1 (target of EGR1, exonuclease)
- TBC1D9 (TBC1 domain family member 9)
- FBRSL1 (fibrosin like 1)

Transcript models since retired from RefSeq, score 80 or more (163):
XM_015290538, XM_015293042, XM_003640755, XM_015293331, XM_015291583, XM_015276116, XM_015290541, XM_015301418, XM_015286994, XM_015290942, XM_015281223, XM_015276082, XM_015276078, XM_015279386, XM_015277124, XM_015288379, XM_417344, XM_015298713, XM_015290568, XM_015286977, XM_015286003, XM_015289428, XM_015284326, XM_015282838, XM_004943729,
XM_015281459, XM_015286995, XM_015291572, XM_015290570, XM_015296785, XM_015289427, XM_015281227, XM_015286004, XM_015285561, XM_015287971, XM_015284547, XM_015275963, XM_015277658, XM_015282745, XM_015280233, XM_422021, XM_015284323, XM_015292784, XM_015296783, XM_015284583, XM_015281222, XM_015276061, XM_015293130, XM_015288380, XM_015276360,
XM_015277659, XM_015286976, XM_015276084, XM_015284320, XM_015290569, XM_015277123, XM_015279387, XM_015291564, XM_004935990, XM_015281228, XM_015284681, XM_015292700, XM_015297556, XM_004937283, XM_015288813, XM_015290537, XM_004937284, XM_015290540, XM_015275671, XM_015290563, XM_004944816, XM_015291577, XM_015276115, XM_015283577, XM_015290564,
XM_015291648, XM_015296784, XM_015290566, XM_004945071, XM_015284677, XM_015291576, XM_015288384, XM_015275130, XM_015291593, XM_004945983, XM_015296788, XM_419832, XM_015282781, XM_015281224, XM_015293258, XM_015286990, XM_015284324, XM_015290536, XM_015285474, XM_004946990, XM_015281229, XM_015288522, XM_015295338, XM_015285563, XM_015291646,
XM_015285564, XM_015281230, XM_015285562, XM_015281177, XM_015289631, XM_015275131, XM_015289635, XM_015290629, XM_015284322, XM_015274672, XM_015277657, XM_004946993, XM_015291663, XM_015287972, XM_015288382, XM_015290532, XM_015282782, XM_015300112, XM_015290719, XM_015290539, XM_015281443, XM_015292476, XM_015298990, XM_015276047, XM_015285997,
XM_015290534, XM_015290565, XM_015299234, XM_015286007, XM_015290375, XM_015278767, XM_015290535, XM_015293618, XM_004946986, XM_015290941, XM_015275967, XM_015289171, XM_015287355, XM_015284325, XM_015275946, XM_015301124, XM_015288381, XM_015286992, XM_015289637, XM_015294299, XM_015273517, XM_417073, XM_015292477, XM_015281226, XM_015289634,
XM_015281232, XM_015290567, XM_015289633, XM_417326, XM_420680, XM_015300449, XM_015290354, XM_414420, XM_015276088, XM_015275962, XM_015298411, XM_015288580, XM_015296786

microRNA: gga-miR-181b-1-3p
